Disease: multiple synostoses syndrome
Species: Mus musculus
Database: Rat Genome Database disease ontology annotations
Description: A dysostosis that is characterized by characterized by multiple joint fusions, usually commencing in the hands, conductive deafness, and characteristic facial features, including a broad, tubular-shaped nose and a thin upper vermilion.
Identifier: DOID:0050794
Parent terms: is a autosomal dominant disease; is a synostosis; is a syndrome
Child terms with annotated genes: multiple synostoses syndrome 1 (2); multiple synostoses syndrome 2 (1); multiple synostoses syndrome 3 (1); multiple synostoses syndrome 4 (1)
Evidence codes: IAGP association of genotype and phenotype

Genes annotated directly (2):
- Fgf9 (fibroblast growth factor 9): IAGP from MouseDO
- Gdf5 (growth differentiation factor 5): IAGP from MouseDO

Further genes annotated to more specific terms (2):
- Gdf6 (growth differentiation factor 6)
- Nog (noggin)
